# THIOPENTAL

Organism: Homo sapiens
Source: Probes & Drugs

Targets (27):
- CACNA1C (calcium voltage-gated channel subunit alpha1 C): cellular pActivity 6.55
- CHRNA4 (cholinergic receptor nicotinic alpha 4 subunit): antagonist
- CHRNA7 (cholinergic receptor nicotinic alpha 7 subunit): antagonist
- CYP3A4 (cytochrome P450 family 3 subfamily A member 4): biochemical pActivity 5.2
- FAAH (fatty acid amide hydrolase): inhibitor
- FTL (ferritin light chain): biochemical pActivity 4.6
- GABRA1 (gamma-aminobutyric acid type A receptor subunit alpha1): positive allosteric modulator; biochemical pActivity 4.53; drug target
- GABRA2 (gamma-aminobutyric acid type A receptor subunit alpha2): positive allosteric modulator; biochemical pActivity 4.53; drug target
- GABRA3 (gamma-aminobutyric acid type A receptor subunit alpha3): positive allosteric modulator; biochemical pActivity 4.53; drug target
- GABRA4 (gamma-aminobutyric acid type A receptor subunit alpha4): positive allosteric modulator; biochemical pActivity 4.53; drug target
- GABRA5 (gamma-aminobutyric acid type A receptor subunit alpha5): positive allosteric modulator; biochemical pActivity 4.53; drug target
- GABRA6 (gamma-aminobutyric acid type A receptor subunit alpha6): positive allosteric modulator; biochemical pActivity 4.53; drug target
- GABRB1 (gamma-aminobutyric acid type A receptor subunit beta1): positive allosteric modulator; biochemical pActivity 4.53; drug target
- GABRB2 (gamma-aminobutyric acid type A receptor subunit beta2): positive allosteric modulator; biochemical pActivity 4.53; drug target
- GABRB3 (gamma-aminobutyric acid type A receptor subunit beta3): positive allosteric modulator; biochemical pActivity 4.53; drug target
- GABRD (gamma-aminobutyric acid type A receptor subunit delta): positive allosteric modulator; biochemical pActivity 4.53; drug target
- GABRE (gamma-aminobutyric acid type A receptor subunit epsilon): positive allosteric modulator; biochemical pActivity 4.53; drug target
- GABRG1 (gamma-aminobutyric acid type A receptor subunit gamma1): positive allosteric modulator; biochemical pActivity 4.53; drug target
- GABRG2 (gamma-aminobutyric acid type A receptor subunit gamma2): positive allosteric modulator; biochemical pActivity 4.53; drug target
- GABRG3 (gamma-aminobutyric acid type A receptor subunit gamma3): positive allosteric modulator; biochemical pActivity 4.53; drug target
- GABRP (gamma-aminobutyric acid type A receptor subunit pi): positive allosteric modulator; biochemical pActivity 4.53; drug target
- GABRQ (gamma-aminobutyric acid type A receptor subunit theta): positive allosteric modulator; biochemical pActivity 4.53; drug target
- GRIA2 (glutamate ionotropic receptor AMPA type subunit 2): antagonist
- GRIK2 (glutamate ionotropic receptor kainate type subunit 2): antagonist
- KCNC4 (potassium voltage-gated channel subfamily C member 4): blocker; biochemical pActivity 4.0
- LMNA (lamin A/C): biochemical pActivity 6.45
- RORC (RAR related orphan receptor C): biochemical pActivity 5.0
